# Myofibroblast, Epidermis

Organism: Homo sapiens
Source: CellMarker 2.0
Tissue: Epidermis
Condition: normal

Marker genes (2):
- ACTA2 (actin alpha 2, smooth muscle): experiment (PMID 35304249)
- POSTN (periostin): experiment (PMID 35304249)

Cell Ontology: CL:0000186
Papers: Interrogation of RDEB Epidermal Allografts after BMT Reveals Coexpression of Collagen VII and Keratin 16 with Proinflammatory Immune Cells and Fibroblasts. The Journal of investigative dermatology 2022 (PMID 35304249)
